Organism: Rattus norvegicus
Source: Gene Ontology annotations
Aspect: biological process
Evidence codes: IBA biological aspect of ancestor; IEA electronic annotation; ISO sequence orthology

Genes annotated directly (5):
- Sec23b (SEC23 B, COPII component): involved in, IEA
- Vapb (VAMP associated protein B and C): involved in, IEA; ISO
- Sec13 (SEC13, nuclear pore and COPII component): involved in, IBA
- Sec23a (SEC23 A, COPII component): involved in, IEA
- Vapa (VAMP associated protein A): involved in, ISO

Further genes annotated to more specific terms (23):
Cideb, Cul3, Klhl12, Lrrk2, Mapk15, Mia2, Mia3, Pdcd6, Pef1, Preb, Rab1a, Sar1a, Sar1b, Scap, Sec16a, Sec24a, Sec24b, Sec24c, Sec24d, Sec31a, Surf4, Tbc1d20, Tfg

GO term: COPII-coated vesicle budding
The evagination of an endoplasmic reticulum membrane, resulting in formation of a COPII-coated vesicle.
Identifier: GO:0090114
Parent terms: is a vesicle budding from membrane; part of endoplasmic reticulum to Golgi vesicle-mediated transport
Child terms with annotated genes: COPII vesicle coat assembly (12); COPII-coated vesicle cargo loading (16)
